# epithalamus

Organism: Danio rerio
Source: FishEnrichr library Anatomy GeneRIF
Set type: genes linked to the term through PubMed papers that mention both

Genes (34):
elovl4b, wnt3, crmp1, noto, sec61a1a, sox2, nectin1b, cart1, kiss1, pitx2, gnat2, tbx2b, nrp1a, prkn, elovl4a, med12, prune2, nxph1, mul2, bsx, park7, ddc, tp63, sema3d, unc119a1,
tac1, nectin1a, tcf7l2, opn1sw2, ctnnb1, rxfp1, 192346, ihha, fgf8a
